TGIF1 (TGFB induced factor homeobox 1)
Homo sapiens, ChEA3 tissue library, pancreas

Content: genes co-expressed with the factor in samples of this tissue

Co-expressed genes (300):
CTBP2, RAB34, EFNA4, EPHB4, TYRO3, PRR5-ARHGAP8, RCN2, MPST, ADPGK, JPT1, ZNF281, MFGE8, PLS3, PAWR, PON2, RIPK4, TCF3, GALK1, GGH, CCNJL, MOSPD1, PDIA5, WEE1, XXYLT1, DBN1,
FBXL12, TUBA5P, FBXW9, FSCN1, P3H2, F2RL1, RNF44, RHPN2, PTPN14, NXN, ACTG1, GRHPR, TTYH3, SLC35A2, ENO3, ARHGAP8, FBXO2, MFAP2, NXPH2, LYPD6B, PYCR1, IGF2BP2, MIER2, LDHB, E2F5,
CGN, PPP4C, TNFRSF10B, TCF7L1, FZD2, TNNT1, TEAD2, AC013461.1, NLN, MARCKSL1, ZNF74, MID1, TPGS2, PACC1, GALNT7, RTL10, TPBG, STK26, RTKN, ASAP3, P3H4, ELAVL1, ZDHHC7, ALX1, RHOC,
FBLN1, IER5L, CENPV, PARD6G, CTSV, ARHGEF39, GALM, TIMCC, ISYNA1, PDGFB, ADGRL3, SLC35F2, DDAH2, CNN2, CXADR, FGFRL1, TRAF4, KNOP1, CSTF2, ARHGEF10, PRICKLE3, TMEM92, TMEM237, C20orf96, RNF215,
HAPLN3, GUCA1A, POLR2H, SOX9, GSTP1, SAP30BP, RTN4R, CDK16, FLAD1, TPM2, HOXB4, TSPAN6, ALKAL1, ZNF581, ADGRA3, GNG13, PDE4A, IL17RD, RIBC2, HDAC2, UBQLN4, TGIF2, HYAL2, RBMS1, C4orf46,
PRPSAP1, SGO1, ZWILCH, KPNA2, CBX2, WWC2, NETO2, DKKL1, DYRK1B, TANC1, OR1F1, SKA1, SEPTIN9, WDR77, CCDC137, WFIKKN1, FSCN2, PRR5, VANGL1, LYPLA1, CACNB3, ACOT9, MEX3A, TP53I3, RP1-27O5.3,
S100A10, GPR157, TTC23, PEDS1, ZDHHC9, GATA5, JPT2, IDH2, TMEM98, TMEM120B, HOXA1, SLX1B, TSC22D2, VSIG10L, LIN28B, KRT18P5, TIAM2, AC009133.22, RPUSD4, BIN1, ATP8B3, GPX8, CAMKK2, TMEM200B, COL18A1,
CLDN6, TRIM6, GRTP1, DBNDD1, TRIM45, OSBPL1A, NHLRC4, LBX2, SLN, CDK2, SLC22A31, GATA4, REST, EFNA2, HOXB3, ARID3B, ITSN1, GPR161, GAL3ST3, CTXN1, TRIM59, STMN1, CEP131, NME4, LPAR2,
ZFP36L1, ARL6IP6, PRKCI, CCN1, ZNF768, SSC4D, RAD54B, SIX5, SLC10A4, RP11-350D17.3, KRT18, TUBB2B, NRARP, CDH3, SH3RF2, SPATS2L, INAVA, AJUBA, GPT2, DNMBP, MOXD1, GALE, MTF2, AKAP12, MAD2L1,
COL26A1, ASXL1, SLC16A13, BCL2L12, PLCD1, CENPVL3, STOX1, QPRT, CDCA4, CENPVL1, RP11-141O19.1, PLEKHJ1, BASP1, SOX21, ZNF195, RNASEH1P1, ETS2, KREMEN2, SLC25A43, KDELR3, EFNA3, MGME1, ANGPTL6, MSX2, CRYGS,
THOC5, BIRC5, IGF2BP1, FBXO22, MYO1C, KIF22, PPAN, POFUT2, CBS, REEP6, NELFA, CCDC74A, PRAG1, GJC1, AC090774.2, TIMM44, B4GALT2, SERPINF1, MECOM, PCYT2, NUP85, EPHA1, ABHD11, FBLIM1, NEU4,
CTA-963H5.5, SGO2, GTPBP3, CCNJ, YIF1B, CCDC160, SLFN13, ENC1, HOXB5, PLPPR3, EPHB3, NR2F6, TMEM44, DLGAP1, UBE2I, PLD2, MELK, GOLGA2P10, MEX3D, SERHL2, VGLL4, ARHGAP42P2, NUP107, BPHL, CDX2
